# trimethylamine receptor activity

Organism: Homo sapiens
Source: Gene Ontology annotations
Aspect: molecular function
Evidence codes: IDA direct assay; IEA electronic annotation

Combining with the biogenic amine trimethylamine to initiate a change in cell activity.

Genes annotated directly (1):
- TAAR5 (trace amine associated receptor 5): enables, IDA PMID:23393561; IEA

Identifier: GO:1990081
Parent terms: is a trace-amine receptor activity
